# NCIH2066

Organism: Homo sapiens
Source: Harmonizome dataset CCLE Cell Line Gene CNV Profiles
Set type: cell line
Association: gene-cell line associations by copy number variation of gene across cell lines
Measurement: copy number variation by microarray

disease: small cell lung cancer; adenocar- cinoma; squamous cell carcinoma (Cell Line Ontology, CLO_0008044)

High copy number (1230):
MMRN1 CYYR1 OSBPL1A EGFLAM-AS4 MIR3650 EGFLAM MRPS30 SLC19A4P AA06 C5orf34 PAIP1 NNT TMEM267 ABHD3 MIR320C1 OR1G1 OR1A2 OR1D5 MIR1253 FGF10 OXCT1 PLCXD3 OR1E2 OR1E1 OR3A3
ASPA SPATA22 FSCB LIFR SNORD91B SNORD91A TSR1 SRR MNT SGSM2 OR1A1 OR3A1 OR3A2 OR1D2 DERL2 C1QBP SNRPD1 OR3A4P RPS6KA2 ESCO1 HRH4 GREB1L WSCD1 LOC339166 TMPO
TMPO-AS1 PLXND1 CLUH PAFAH1B1 TMCC1 METTL16 HASPIN MIR320C2 ITGAE KCNAB3 SCARNA21 CHD3 LOC284023 TMEM88 KDM6B NAA38 CYB5D1 SLC52A1 ZNF232 ZFP3 MIS12 LOC728392 NLRP1 OR4F21 TRPV3
MIR5010 SNORD10 SNORA67 SNORA48 EIF4A1 SENP3-EIF4A1 SENP3 TNFSF13 MPDU1 CD68 SOX15 OR1D4 RAP1GAP2 ROCK1 RPAIN NUP88 IMPACT ATP2A3 P2RX1 ATP1B2 ZNF594 USP6 DHRS11 MRM1 SCIMP
LOC100130950 PIGW ZNHIT3 RTN4RL1 ALOX15P1 C17orf100 MIR4520-1 MIR4520-2 TXNDC17 MED31 SLC13A5 KIAA0753 FBXO39 XAF1 MIR1-2 MIR133A1 MIB1 P2RX5 P2RX5-TAX1BP3 EMC6 TAX1BP3 CABYR SHPK UGGT2 TRPV1
PIMREG AIPL1 PITPNM3 TNFSF12 SLC35G6 TNFSF12-TNFSF13 POLR2A NLGN2 CHRNB1 ZBTB4 SPEM2 SPEM1 PLSCR3 TMEM102 FGF11 SLC2A4 TNK1 TMEM256-PLSCR3 TMEM256 GPS2 EIF5A NEURL4 ACAP1 YBX2 AGXT
MAB21L4 PSMB6 PLD2 GLTPD2 GGNBP2 RPL29P2 ATP6V0A1 ENO3 INCA1 CAMTA2 SPAG7 KIF1C CCSER1 VMO1 G3BP2 USO1 RCHY1 THAP6 CDKL2 PTCHD3P1 LYZL1 ZMYND15 CYB5D2 RABEP1 ODAPH
WRAP53 FXR2 HHIP HHIP-AS1 ANKRD17 RFNG LOC146481 ZZEF1 CAMKK1 SAT2 NCBP3 UBE2G1 SHBG ACADVL MIR324 ELP5 PHF23 DVL2 CTDNEP1 GABARAP CLDN7 TEKT1 LOC100130700 ALOX12P2 DHX33
DPH1 OVCA2 MIR212 MIR132 HIC1 DCXR RAC3 LRRC45 BAMBI LINC00837 WAC-AS1 WAC MYO19 TM4SF5 GUSBP5 SMARCA5 FREM3 GPS1 DUS1L MKX CTNS LHX1 GYPB ANKFY1 MIR548I3
MED11 ARRB2 PELP1 C17orf107 CHRNE GP1BA PFN1 RNF167 SLC25A11 GRIA1 CXCL16 PPEF2 MINK1 MIR4741 CABLES1 RBBP8 SMTNL2 STAT5A STAT5B GYPE MPP7 MIR22HG TLCD2 MIR22 CCL18
SPNS3 EFNB3 SMG6 DNAJC3 LOC283914 DLG4 ASGR1 SLC16A11 CLEC10A CCL4 CCL3 SCARF1 PRPF8 RILP USP38 NPC1 ANKRD29 DNAH2 MIR3183 ODAD2 TIMM22 MYO1C ASGR2 DOC2B MYBBP1A
GGT6 NALCN PLAC8 COPS4 SLC35D4 RIOK3 FTO KIF1A TP53 SPNS2 INPP4B RMC1 CTAGE1 GATA6 LOC284009 SERPINF1 TTC39C SERPINF2 MFNG WDR81 CARD10 LAMA3 RPL23AP53 SMYD4 BACC1
BCL6B MIR497 RNASEK MIR195 SLC16A13 ALOX12 LOC100506713 RNASEK-C17orf49 MIR497HG STAT3 CAVIN1 SLC43A2 BHLHA9 GYPA CRK CLRN1 CLRN1-AS1 ALOX15 LOC653486 DMP1 DSPP FBXO43 POLR2K SEC31A COQ2
HPSE AKAP12 THAP9-AS1 GPAT3 THAP9 LIN54 SCD5 MIR575 LINC00575 YWHAE ENOPH1 HNRNPDL HNRNPD IBSP MIR5705 TMEM150C MTHFD1L FLOT1 IER3 LINC00589 BMP3 PRKG2 HSD17B13 SPARCL1 HSD17B11
NUDT9 MIR2909 AATF PITPNA-AS1 TRARG1 INPP5K PITPNA FOXG1 ABR LINC01551 RPA1 ASIC2 KCTD11 TMEM95 LOC100506388 SPAG1 EMCN LOC729737 DDIT4L H2AZ1 LOC256880 HELQ MRPS18C ABRAXAS1 NKX6-1
LINC01088 MIR5586 KLHL8 C4orf36 FGF5 LOC100506746 C17orf78 ZNF91 DBIL5P MRM3 GEMIN4 TLCD3A SMARCAD1 HPGDS LIAT1 RFLNB DNAJB14 TRMT10A DAPP1 LAMTOR3 MTTP MIR4451 RPH3AL BZW2 COCH
LOC100506071 PRDM8 PPP3CA-DT G2E3 SCFD1 HSP90AB3P PDHA2 ACACA ATOH1 TSPAN13 CDS1 WDFY3-AS2 C4orf17 ADH7 TAF11 PPP3CA NXN PDLIM5 AGR2 NAA11 GK2 ANXA3 LINC00989 LINC01094 LINC01216
PCAT4 PAQR3 SOSTDC1 ANKMY2 MEPE AMACR PTPN13 C1QTNF3 SLC10A6 MIR624 AP4S1 STRN3 HECTD1 PKD2 SPP1 ABCG2 RPP40 PPP1R3G MIR3691 GPR33 DTD2 LYRM4 TADA2A DUSP14 MIR4645
RICTOR DDX52 ADH6 PCNAP1 ADH1C ADH1B ADH1A AMPH GAB1 AKR1C2 AGR3 ECI2 HERC5 HERC6 PYURF PIGY PRP4K FAM217A FAM50B PPM1K TEX56P FOXF2 LRRC72 AFF1 ADH5
WDFY3 PRKD1 PYCR3 TIGD5 CFAP299 FOXC1 FRAS1 GMDS-DT SERPINB1 LINC01600 HEATR5A SYNRG CDYL ADH4 ANKS1A TTC23L RAD1 DNAJC21 BRIX1 AGXT2 OSMR BLTP3A GPRIN3 TIGD2 SOCS7
LASP1NB HNF1B NAPRT MROH6 EEF1D ANTXR2 SOWAHB BMP2K WRNIP1 BMPR1B WIPF2 LASP1 MSL1 RAPGEFL1 MIR4726 MIR4734 C1QTNF3-AMACR METAP1 EIF4E MIR3684 CCNI LOC100507053 SEPTIN11 TUBB2B STBD1
CPSF4L MTNAP1 TUBB2A LOC100507194 BPHL CDC42EP4 SERPINB6 LINC01011 SERPINB9P1 MIR4450 SERPINB9 GFUS FAM13A-AS1 HTATSF1P2 NQO2 RIPK1 MRPL1 SPMAP1 MIR4727 ARHGAP5-AS1 PXDC1 CWC25 PRLR RAI14 GPR179
MRPL45 FBXO47 LOC440434 HERC3 NAP1L5 CXCL13 NR1D1 FAM13A SNORA21 RPL23 PRR20A PRR20B PRR20C PRR20D PRR20E CCNG2 NRCAM MYLK4 CASC3 MIR548AE2 RAP1GDS1 EPOP PCGF2 MLLT6 PIP4K2B
CISD3 PSMB3 PCDH9-AS2 VCF1 SSTR2 COG1 STPG2 PSMG4 ESR1 CXCL2 CNOT6L PCDH17 SLITRK6 AKAP6 LOC441025 ARHGAP5 SOX9 NUBPL LRRC37A11P UBTF SLC4A1 PARM1 LOC648987 LOC153684 NIM1K
ANXA2R LOC100132356 ART3 NUP54 ZBTB35 MGC16275 RPL38 CCDC158 TMUB2 ATXN7L3 HROB ASB16-AS1 ASB16 EPGN SCARB2 FAM47E-STBD1 FAM47E RNA5SP411 RASGEF1B LOC100131347 PPM1F LINC00550 LOC400620 ARHGAP23 SLC25A39
UNC5C BTC CXCL3 PPBPP2 NPAS3 SHROOM3 SRCIN1 CXCL11 CXCL10 TSPAN5 MIR548G TTYH2 DNAI2 LINC02167 GPR142 GPRC5C KIF19 BTBD17 FAM106A ITGA2B CD300C CD300E GRN FAM171A2 LINC00511
OTOP3 OTOP2 HID1 FDXR CDR2L ATP5PD MRPL58 WBP2 TRIM47 UNC13D TRIM65 MRPL38 G6PC3 TMEM101 NAGS PF4V1 CXCL1 LSM12 CDC6 CD300A CD300LB ZACN EXOC7 KCTD2 FBF1
PF4 CXCL5 PPBP CXCL9 PCDH9-AS3 GPATCH8 CD300LG FAM215A AREG RNF157-AS1 RUNDC3A JPT1 MIR4522 WSB1 NT5C USH1G ARMC7 CCDC144BP SLC22A23 SLC16A5 FOXJ1 NAT9 SLC38A12 GRIN2C HDAC5
CD300LD-AS1 CD300LD CXCL8 LINC00673 PPY PYY RNF157 CXCL6 PCDH20 LOC728040 AFM EREG GALR2 FOXQ1 SDAD1 YWHAEP7 CDK3 NAAA LINC00469 SUMO2 SNCA-AS1 NUP85 SNCA MIR5702 ARL5C
DIAPH3-AS1 DIAPH3-AS2 SLC39A11 DIAPH3 FADS6 THRA GJC1 HIGD1B TDRD3 MIR3169 FZD2 RAB37 MIR3615 NHERF1 CD300LF YPEL1 UBE2MP1 AFP ALB NDUFS6 MRPL36 MIR4277 MAPK1 HEXIM1 HEXIM2
KLHL1 TEN1-CDK3 TEN1 ACOX1 SDK2 DBF4B MPP2 GGA3 MRPS7 LOC100287042 MIF4GD LGALS9C PTH2R CDK5R2 MIR4738 UNK H3-3B RHBDD1 SRP68 PLXDC1 COL4A4 CHPF MIR3132 EVPL ASIC4
LOC646736 MIR4439 MIR4776-2 MIR4776-1 H3P6 VPS53 CSF3 GFAP DNAAF19 C1QL1 MED24 KIF18B EFTUD2 ADAM11 KRTAP9-8 USP32P2 RASSF6 DCAKD NYAP2 LINC01963 RPRML MIR5089 WNT3 WNT9B MIR4268
GOSR2 WNT6 WNT10A BARD1 CATSPER2 ACBD4 MTHFD2L ARHGAP27 CCDC43 ABCB6 FMNL1 MPP3 DES GMPPA SPEG GALK1 GRID2 IRS1 MIR3131 MIR5703 CRYBA2 CFAP65 IHH LOC100129175 FEV
LINC00608 MIR375 ATG9A ZNF827 CACNB1 RPL19 STAC2 TMEM198 LOC100130451 LRFN5 SLC4A3 IKZF2 SOST DUSP3 SLC25A19 KCNE4 MEIOC KRTAP9-3 MARCHF4 LINC02210 DNPEP GSDMA PSMD3 TMEM169 XRCC5
CYP27A1 LRRC14B PRKAG3 CCDC127 SAP30BP ERLN PLEKHG4B ITGB4 CXCR1 ARF2P CNOT9 CFAP97D1 MIR3678 NHEJ1 SLC23A3 ZFAND2B RETREG2 CNPPD1 MAP3K14 SPATA32 MAP3K14-AS1 LOC644172 NMT1 MMAA C4orf51
SCG2 WDFY1 MRPL44 AP1S3 SERPINE2 FAM124B RESP18 MFF MIR153-1 STK16 DNAJB2 GLB1L ANKZF1 PTPRN TUBA4A TUBA4B AGFG1 SDHA MYL4 MREG PDCD6 SPPL2C OBSL1 PECR INHA
STK11IP LOC728613 PLEKHH3 CCR10 TUBG2 MRPL45P2 MAP2 SMIM5 RECQL5 TUBG1 LOC285768 UNC80 LRRC3C GPBAR1 AAMP ARPC2 PNKD CATIP TMBIM1 LRRC37A4P AHRR SMARCAL1 SLC9A3-OT1 HUS1B MIR4456
TTLL4 EXOC3-AS1 GCA IFIH1 FAP EXOC3 SLC9A3 VWC2L-IT1 HSD17B1 PIKFYVE MAPT-IT1 MAPT-AS1 STK36 RNF25 PLCD4 ZNF142 BCS1L ABCA12 CKMT1A IRF4 CPS1-IT1 SLC11A1 VIL1 CTDSP1 MIR26B
USP37 CXCR2 RAP2A NAGLU TMEM94 TSEN54 CASKIN2 GRB2 SEC23A ABCE1 ANAPC10 CUL3 RAMP2-AS1 RAMP2 CNTD1 VPS25 WNK4 COA3 MYL1 RPE ACADL KANSL1L LANCL1 TNP1 MED1
PLSCR1 SDHAP3 IDH1-AS1 IDH1 FN1 COL4A3 CNTNAP1 PSMC3IP COASY MLX LPCAT1 ORMDL3 IGFBP2 RPL37A VWC2L IGFBP5 CXCR2P1 RUFY4 ATIC CPS1 LINC00433 MIA2 GEMIN2 LOC100288846 TRAPPC6B
PNN FBXL20 MIR4457 CLPTM1L SCN7A OTUD4 EFCAB13 DUOX1 DUOXA1 DUOXA2 SGPP2 KCNH7 SHF SMAD1 DYTN CDC27 LINC00607 LOC200726 CPO ITGB3 MIR3130-1 MDH1B MIR3130-2 FASTKD2 MIR4775
FZD5 CCNYL1 PLEKHM3 CRYGB CRYGC CRYGD CRYGA STH LOC100507443 RNF113B XIRP2 SLC6A3 RETREG3 MYO15B FBXO33 EEF1B2 SNORA41 SNORD51 CMKLR2 FARSB ZDBF2 MBNL2 ARHGAP24 SLC28A2 LLGL2
TNS1 MIR3170 LINC00353 CLEC14A SLITRK5 OR7E156P TERB2 FARS2 FIGN BECN1 TRIP13 CD28 CTLA4 ICOS MIR4500 CYP20A1 AARSD1 PTGES3L-AARSD1 LINC00639 LINC00671 ADAM23 AOC2 AOC3 AOC4P G6PC1
PSME3 MIR2355 KLF7 CNTN2 PCCA-AS1 AIG1 TBKBP1 METTL21A CREB1 TMTC4 IPO5 NFASC SSTR1 ACSL3 EZH1 TTC21B-AS1 LOC100506124 TTC21B SCN1A NDUFS1 INO80D CRHR1 MIR548F2 MIR4500HG LINC00359
MOGAT1 GSDMB DUSP22 EPHA4 DZIP1 PLEKHM1 TBX21 CARF THBD SSTR4 CLDN10-AS1 ASB9P1 CLDN10 RAPH1 ABI2 PCDH9 GGACT CEP72 NPEPPS KPNB1 GLOD4 KCTD18 BRD9 SLC16A14 NME2
NME1-NME2 NME1 LOC100506688 LOC401177 SP140 NKD2 SLC15A1 OXGR1 MIR4635 STK24 GCSHP3 FZD7 ZIC5 ZIC2 MIR2681 LINC00656 SCN9A MIR4705 CD93 SUMO1 SCN3A CCDC140 GPR183 GPR18 PCCA
SLC6A19 SGO2 GRB14 DIRC3 BASP1-AS1 BASP1 SLC6A18 SP110 GALNT3 CSRNP3 GPR180 NALCN-AS1 DNER CNTROB TP53TG3D TRAPPC1 SLC25A35 RANGRF NIF3L1 ORC2 CDH18 WDR12 FGF14-AS2 FGF14-IT1 DOCK9
LINC00559 AOX1 NBEAL1 MIR4306 SLC38A11 SCARNA5 SCARNA6 ATG16L1 SNORD70 FKSG29 MIR1471 COPS7B NPPC PDE6D UBAC2-AS1 MIR623 PTMA ITGBL1 LINC00324 UBAC2 ALOX12B MIR4314 CASP8 FLACC1 ALOX15B
SP100 GUCY2D AURKB SPATS2L HS6ST3 PAX3 TPP2 HES7 SPDYE4 CCDC42 PID1 METTL21C SNORA70F FBXO36 SP6 FARP1 SCRN2 LRRC46 MRPL10 OSBPL7 EXOC2 VAMP2 PER1 CCL20 DCT
PFAS TMEM237 TGDS ALS2 NRP2

Low copy number (1109):
PIP, ESD, FLT1, DCP1A, LRCH1, PDE6C, TAS2R39, PAN3, HTR2A, TACR1, SNORA64, SNHG9, SNORA10, SNORA78, RPS2, SNORD60, MIR3180-5, RAB26, MIR4516, ZNF598, MSRB1, NPW, SYNGR3, RPL3L, NDUFB10,
RNF151, HS3ST6, FAHD1, MEIOB, LINC00254, MIR3177, TRAF7, CASKIN1, IGFALS, SPSB3, NUBP2, PYDC1, ITGAX, ITGAD, ZNF843, COX6A2, PYCARD, FUS, TRIM72, BCKDK, PRSS8, PRSS36, KAT8, PCGF3, CELF2,
ZKSCAN2, LCMT1-AS2, LOC554206, TNRC6A, ASB13, LCMT1, TGFB1I1, SLC5A2, ARMC5, UBE2Q2P16, ZBTB45, MSANTD2, GFER, NHERF2, NTHL1, PKD1, TBL3, NOXO1, MIR1225, HAGH, JPT2, UNKL, TSR3, CCDC154, GNPTG,
UQCC4, EME2, MRPS34, NME3, ITGAM, PRSS53, VKORC1, ORM1, SAMD12, ARHGAP17, AQP8, SLC5A11, LMF1, SOX8, FBXL16, CCDC78, CIAO3, METRN, HAGHL, ANTKMT, RUSF1, PRR25, GNG13, TSC2, C1QTNF8,
SSTR5, BAIAP3, CLCN7, TMEM204, TRIM28, ARHGEF28, RLN1, SSTR5-AS1, WFIKKN1, METTL26, MCRIP2, WDR24, PMCHL2, CARTPT, MCCC2, BDP1, LOC652276, FLJ42627, ERVK13-1, ZNF267, KCTD5, MIR3178, NTN3, ATP6V0C, AMDHD2,
TEDC2, CEMP1, TBC1D24, ABCA17P, CCNF, ABCA3, PDPK1, MAP1B, MIR4803, UBE2I, TPSB2, TPSAB1, CRAMP1, MRPS27, PTCD2, ZNF132, DECR2, MAPK8IP3, KRABD5, CHMP2A, UBE2M, DOCK3, CRADD, NHLRC4, PIGQ,
PRR35, MIR662, RHBDL1, PRSS27, SRRM2-AS1, OR4A47, MZF1, OR4C3, OR4B1, OR4X1, OR4X2, OR4S1, MIR5587, LINC00235, MIR3176, CAPN15, PTX4, NME4, LOC100134368, KGD4, CDK7, CCDC125, CENPH, TAF9, CCNB1,
SLC30A5, MIR155, LINC00515, ATP5PF, GABPA, MRPL39, WDR90, RHOT2, JMJD8, STUB1, MSLN, PJA2, CHTF18, LINC00879, PGAP6, C8A, SNORA12, CHUK, BLOC1S2, CWF19L1, OLMALINC, SCD, TRIM49B, PRSS21, PRSS33,
SRRM2, PRSS41, FLYWCH2, ELOB, ZG16B, PRSS30P, PRSS22, MCTP2, LOC100131691, PRSS45P, TRIM51G, TPSD1, RAD17, MARVELD2, CFAP61, OR4C13, OR4C12, RAB11FIP3, LINC00158, ERLIN1, CUTC, NKX2-3, SLC25A28, LINC01095, OR4C45,
CD180, DNAJA3, VASN, HMOX2, JAM2, MIR155HG, ENTPD7, COX15, ZSCAN10, TNFRSF12A, HCFC1R1, CLDN9, CLDN6, MMP25, LOC100128770, BICDL2, THOC6, PAQR4, PKMYT1, KREMEN2, FLYWCH1, GREP1, CORO7, NAGPA-AS1, NAGPA,
C16orf89, ALG1, EEF2KMT, SEC14L5, MRPL28, DHFR2, NSUN3, LSM6, LOC440300, GOLGA2P7, PKD2L1, STX19, CNNM1, GOT1, R3HCC1L, MIR1287, MIR4685, HPS1, CENPBD2P, POU4F2, CPN1, TELO2, HBM, HBA1, HBA2,
HBQ1, POLR3K, SNRNP25, TEX14, DNMBP-AS1, ZNF213, ZNF205-AS1, ZNF205, RAB40C, IFT140, UBN1, NMRAL1, SMIM22, ZNF500, SEPTIN12, DNAAF8, CDIP1, C16orf96, ROGDI, IL32, GLIS2, PAM16, CORO7-PAM16, LOC100507501, TFAP4,
ABCA4, TRIM64C, PYROXD2, HIGD1A, ZNF366, CYP8B1, KRABD1, SREK1IP1, SHISAL2B, FOLH1, ABCC2, TIGD7, ZNF263, ZNF75A, LINC00921, OR1F2P, ZNF200, OR1F1, PFKFB3, ANKS3, NUDT16L1, UBALD1, MGRN1, PROS1, TTC29,
LCOR, ACSM6, BLNK, ENTPD1, CC2D2B, MOB2, LOC642366, ISL1, ARL13B, DLGAP2, GOLGA7B, MARVELD1, CRTAC1, ANKRD2, C10orf62, UBTD1, SS18L2, ZBTB47, NKTR, GRID1, ACKR2, KLHL40, CCDC13-AS1, CCDC13, POMGNT2,
LUC7L, ZNF662, CENPK, PPWD1, NLN, RGS7BP, TRAPPC13, TRIM23, MPG, LOC646813, RNU6-34P, RNU6-33P, SNRK-AS1, SNRK, MARK2P9, MARCHF5, DNMBP, C16orf90, OR2C1, MTRNR2L4, IFT38, ZNF174, ZSCAN32, MEFV, FRAT1,
FRAT2, NLRC3, NUTM2A, OPALIN, SLX4, CYP26A1, CYP26C1, HHEX, CEP55, CCNJ, TCTN3, DNTT, MIR3157, ADCY9, ZNF518A, TNKS2, NUDT9P1, PPP1R3C, FGFBP3, BTAF1, CPEB3, XCR1, LYZL4, MIR604, AVPI1,
MORN4, PI4K2A, EXOSC1, PGAM1, SEC22C, MIR938, HOGA1, ZDHHC16, APP, HBZ, SGTB, CXCR6, PCGF5, ABHD5, HTR1A, LOC100303749, LOC339622, RHBDF1, NAA60, ZNF597, TCAIM, ZNF445, EXOSC7, CDCP1, CLEC3B,
ZNF35, ZNF660, ZNF197, KIAA1143, ZNF501, ZNF502, ZKSCAN7, MMS19, TMEM158, CCR9, SLIT1-AS1, WAPL, PDIA2, ARHGDIG, DIMT1, LZTFL1, RPP30, ANKRD1, GLYR1, PELO, EXOC6, ARHGAP19, MAB21L2, RPUSD1, SORBS1,
SRL, ERBB4, PRMT9, TM9SF3, HECTD2, PARP8, FAM245A, GASK1A, SFRP5, ZFYVE27, CCR1, NPRL3, HHATL, LOC340017, MIR138-1, MIR564, TMEM42, TGM4, ACER2, LARS2-AS1, LIMD1, LIMD1-AS1, KIF15, NME7, SLC6A20,
KIF2A, LRRC70, SACM1L, ERBIN, PPL, PLRG1, FGG, FGA, ITGA2, ALDH18A1, EDNRA, FST, NDUFS4, PDLIM1, HSPB3, SNX18, TMEM184C, PIPSL, SLC35G1, MIR4799, LINC00502, RBM15B, MANF, ALS2CL, RNF138P1,
CCR3, PRSS50, CCR2, CCR5, LOC100132146, CCRL2, GPR62, RRP9, PCBP4, ACY1, ABHD14A, PARP3, ABHD14B, RPL29, NUTM2D, RNF180, ABHD14A-ACY1, IQCF5, IQCF1, IQCF2, PRSS46P, ESM1, GZMA, GZMK, DHX29,
MCIDAS, CCNO, MIR449C, MIR449B, MIR449A, GPX8, CRIPTO, LRRC2, NPY2R, MTREX, TOPAZ1, FLJ37201, LINC00865, KIF20B, D21S2088E, ZDHHC3, CYP2C8, HS3ST4, PLCE1-AS1, LINC00696, POC1A, GRIA2, OPN4, RGS11, FRA10AC1,
GAPT, PLK2, SREK1, LRAT, RBM46, HTR7, SFRP2, RNF175, TLR2, GLUD1, FGB, FAM25A, IFIT2, TBC1D12, RBP4, MIRLET7G, ALAS1, TWF2, TLR9, PPM1M, FFAR4, PTH1R, MIR548T, RRP12, GLRB,
PRSS42P, SMIM15, SNORD73A, PRSS48, HECTD2-AS1, STIMATE-MUSTN1, STIMATE, MUSTN1, MIR5687, GRM2, IQCF6, IQCF4P, IQCF3, DCAF1, TMIE, RTP3, AHI1-DT, CDC20B, PLPP1, MAP9, IL31RA, DDX4, PDGFC, ACTBL2, MIR581,
ANKRD55, NOC3L, PANK1, KLRC2, NRADDP, CCDC12, GUCY1B1, TDO2, ASIC5, RAD54L2, FAM234A, AXIN1, PPID, C4orf46, ETFDH, NBPF15, SHISA2, PIK3AP1, MIR3688-1, MIR3688-2, ANXA2P1, GPR12, SNCG, ADIRF, MMRN2,
HELLS, SNORD19, SNORD69, SNORD19B, NEK4, SPCS1, LINC00424, MYL3, DNASE1, LGI1, RPS3A, SH3D19, SLC10A7, IL6ST, DUSP7, TIGD4, LOXL4, UBTFL1, NAF1, AHI1, FNIP2, MIER3, GPBP1, SETD9, NBEAL2,
MIR4679-1, MIR4679-2, LARS2, MTIF3, RNF6, GTF3A, RASL11A, SNORD102, SNORA27, RPL21, KIF9, TMEM144, RXFP1, IPO11, CYP2C19, PTPRJ, ADAMTS6, RFT1, GASK1B, MND1, TRIM2, AGAP11, AP3M1, LOC642423, DUX4L4,
KIF11, MIR135A1, GLYCTK, ITIH1, GLT8D1, GNL3, ITIH4, TPTE2P6, IDE, SEMA3G, TNNC1, NT5DC2, UQCC5, NISCH, STAB1, FHIP1A, PRKCD, ANO10, TEX264, VIPR1, LTF, CPAP, PSD2, MTMR6, NUP58,
RNF17, MAP3K1, PABPC3, LOC441601, CAMP, CYP2C9, MIR4443, CDC25A, SPINK8, NME6, TREX1, ZNF589, CCDC51, PLXNB1, TMA7, DOK6, ATRIP, CYP2C18, CDK8, USP12, AMER2, RAPGEF2, BMPR1A, WDR82, PTPN23,
KLHL18, CSPG5, C1QTNF9, SETD2, TRAP1, VCL, MIR3140, MIR4453HG, MIR4453, MIR4678, FGF9, APEH, MST1, SLC38A9, RALYL, ZSWIM6, LINC03122, TMA16, TKTL2, FHDC1, CDHR4, PCOTH, C1QTNF9B, RNF123, AMIGO3,
GMPPB, INKA1, MIR5193, UBA7, MST1R, MON1A, CAMKV, FAS-AS1, FAS, SMARCA2, MIR4793, UCN2, SHISA5, IP6K2, KIF9-AS1, SPATA13-AS1, CWC27, ITIH3, MINPP1, DCHS2, ARHGAP19-SLIT1, DALRD3, WDR6, MIR425, NDUFAF3,
MIR191, IMPDH2, ELP6, DNAH1, P4HTM, ERCC8, ANKRD16, IL15RA, TRAIP, BSN-DT, BSN, CCK, EIF1B, LSAMP, LINC00327, LIPF, SLC25A20, PRKAR2A, MIR2276, GALNTL6, FYCO1, LIPN, MIR1226, IP6K1, MIR711,
COL7A1, RBM5-AS1, RBM5, UQCRC1, NAA80, HYAL3, IFRD2, FBXW12, GNAI2, LSMEM2, SEMA3B, ANKRD22, ACTA2, TMEM89, SLC26A6, CELSR3, STAMBPL1, ANP32CP, WASF3, LIPJ, ITGA1, TLL2, TMEM131L, MYOF, BAP1,
ELOVL7, PBRM1, ATP12A, FBH1, GDI2, TASOR2, DEPDC1B, QARS, CIMIP7, PRPF18, OPTN, TMEM154, MIPEP, TKT, MIR346, EMB, ARFIP1, RPL14, ZNF620, ZNF621, ZNF619, NPY1R, NPY5R, PART1, ARIH2OS,
LINC00960, FRG2C, PTPRN2, PHF7, ARIH2, MIR3155B, MIR3155A, LIPM, LOC283070, RUNX1T1, ARL15, DHX30, SLC38A3, GNAT1, SEMA3F, TUSC2, HYAL2, ZMYND10, NPRL2, CYB561D2, TMEM115, RASSF1, PFKFB4, LDB3, MIR1324,
NICN1, IHO1, AMT, TCTA, LINC00317, GPX1, MIR1265, POLR1D, USP19, CCDC71, LAMB2, LAMB2P1, KLHDC8B, MCM10, PHYH, BEND7, SEPHS1, UCMA, QRICH1, ENTPD3, GHITM, GPR15LG, LINC00858, CDHR1, LRIT2,
LRIT1, LINC00308, SACS, DAG1, GUCY1A1, RBM17, SMARCC1, MAST4, C3orf18, HEMK1, MIR4787, HYAL1, NCKIPSD, SEC61A2, DHTKD1, RBM6, C3orf62, MIR4271, CREBBP, MYRIP, NUDT5, TPTE2, GSX1, LINC00421, IL17D,
GK3, MSMO1, MIR578, EEF1AKMT1, FAM218A, CISH, CCSER2, MIR4480, GJB6, GJB2, EIF1B-AS1, NET1, CALML3, TUBAL3, UCN3, CALML5, ZMYM5, UPF2, BORCS5, USP4, RNLS, SGCG, FBXW7, URAD, CDX2,
TRIM61, RGR, GRID1-AS1, XPO4, ENTPD3-AS1, KLHL2, PDX1, GRAP, TRIM60, AKR1C8, LINC00320, MAPKAPK3, APELA, NDUFAF2, GJA3, PRKCQ-AS1, PRKCQ, LINC00710, SFTA1P, CELF2-AS2, MASTL, ACBD5, LRRC37A6P, RYR2, LINC00442,
PAPSS2, GOLGA6L9, CDC123, RPS17, CSMD3, MANCR, LINC00705, IL2RA, PITRM1-AS1, ARHGAP10, PAN3-AS1, ZMYM2, DCLK2, TMEM192, CH25H, SNTN, MIR4499, TPSG1, SHLD2, CACNA2D2, PROSER2-AS1, ECHDC3, FRG2, ITIH2, KIN,
ATP5F1C, SPMIP2, PLCE1, RAB18, YME1L1, PSMD6, PSMD6-AS2, AKR1E2, LOC439994, PRICKLE2-AS3, PRICKLE2-AS2, LINC00994, PRICKLE2-AS1, MPHOSPH8, ADK, MAP4, LIPA, GMDS, MIR3136, KLLN, PROSER2, PIK3R1, ITIH5, CNTN4, UBA3,
RHOA, ATP5F1EP2, MIR4272, PTCHD3, C3orf49, THOC7, PRICKLE2, SLIT1, GATA3-AS1, RNU6-52P, ARL6IP5, LOC399715, USP6NL, TAF3, FAM238B, FAM238A, SFMBT2, PROK2, GPR27, WNT5A, TMF1, GPR158-AS1, PITRM1, PSPC1, MIR3938,
ANKRD26, TLL1, CPE, TMLHE, LMOD3, ACTR8, SELENOK, ATAD1, GATA3, ANXA10, DDX60, PDSS1, KLF6, LRTM1, DIP2C-AS1, MIR5699, LIPK, IFT88, AKR1C4, LINC00700, CRYL1, BTG3, THNSL1, CBR4, TASOR,
KBTBD8, SPATA13, CEP15, FEZF2, NR3C2, LINC00870, SYNPR-AS1, ADARB2-AS1, DENND6A, ARHGEF3-AS1, ASB14, ARF4, IDI1, LINC00200, IDI2, IDI2-AS1, GTPBP4, LARP4B, HPF1, IL17RB, ARL5B, CFL1P1, PDHB, CCDC3, ANKRD26P3,
KCTD6, ACOX2, DDX60L, FAM107A, RPP14, APBB1IP, GAD2, CACNA2D3-AS1, ESRG
